Organism: Candida parapsilosis CDC317
Source: Gene Ontology annotations
Aspect: molecular function
Evidence codes: IEA electronic annotation

Genes annotated directly: enables, IEA (5):
CDC53 CPAR2_405340 CPAR2_800320 CPAR2_808590 RTT101

GO term: ubiquitin protein ligase binding
Binding to a ubiquitin protein ligase enzyme, any of the E3 proteins.
Identifier: GO:0031625
Synonyms: ubiquitin ligase binding
Parent terms: is a ubiquitin-like protein ligase binding
